# 5S rRNA binding

Organism: Escherichia coli K-12
Source: Gene Ontology annotations
Aspect: molecular function
Evidence codes: IBA biological aspect of ancestor; IDA direct assay; IEA electronic annotation

Binding to a 5S ribosomal RNA, the smallest RNA constituent of a ribosome.

Genes annotated directly (3):
- rplR (50S ribosomal subunit protein L18): enables, IDA PMID:7038676; IBA
- rplE (50S ribosomal subunit protein L5): enables, IDA PMID:354687
- rplY (50S ribosomal subunit protein L25): enables, IDA PMID:354687; IEA; IBA

Identifier: GO:0008097
Parent terms: is a rRNA binding
